Organism: Homo sapiens
Source: Institute of Bioinformatics, Enrichment Map gene sets

Genes (13):
BMX, FES, GRB7, MAP2K1, MAP2K2, MAPK1, MAPK14, MAPK3, NCK1, PAK1, RAF1, SHC1, STAT5B

Pathway: TIE1 TEK
